# abnormal interferon secretion

Organism: Mus musculus (genes given as human orthologs)
Source: Harmonizome dataset MPO Gene-Phenotype Associations
Set type: phenotype
Association: gene-phenotype associations from phenotyping studies of knockout mice
Measurement: association by various assays depending on phenotype

anomaly in the production or release of proteins secreted by vertebrate cells in response to a wide variety of inducers; they confer resistance against many different viruses, inhibit proliferation of normal and malignant cells, impede multiplication of intracellular parasites, enhance macrophage and granulocyte phagocytosis, augment natural killer cell activity, and show several other immunomodulatory functions (Mammalian Phenotype Ontology, MP_0008555)

Genes (249):
AHNAK, AIM2, APOE, ARHGEF2, ATG9A, AZI2, B3GNT6, BCL3, BHLHE41, BIRC2, BIRC3, BTLA, CACNB3, CACNB4, CADM1, CARD11, CARMIL2, CASP12, CC2D1A, CCL13, CCL5, CCR1, CCR2, CCR4, CCR5,
CCR6, CD14, CD19, CD1D, CD200R1, CD247, CD274, CD276, CD28, CD69, CD7, CD74, CD86, CLEC4D, CLEC4E, CLEC4F, CLEC6A, CLNK, COMT, CRTAM, CTLA4, CXCL10, CXCL16, CXCL6, DHX58,
DMD, DTX1, DUSP10, DUSP4, E2F1, EBI3, EFS, ERAP1, FADS1, FCER1G, FGR, FLG, FLT3, FOXN1, FPR2, FYN, G6PC2, GADD45B, GADD45G, GATA3, GIMAP1-GIMAP5, GNAI2, GPR15, GPR34, HAVCR2,
HCST, HIF1A, HLA-DMA, HLA-G, HRH1, HSP90AA1, ICOS, ICOSLG, IDO1, IDO2, IFIH1, IFNAR1, IFNAR2, IFNB1, IFNG, IFNGR1, IL10, IL10RB, IL12B, IL12RB1, IL13, IL13RA2, IL15, IL17A, IL17C,
IL18, IL18R1, IL1B, IL20RB, IL21R, IL23A, IL27, IL27RA, IL2RG, IL34, IL4, IL5, IL6, IL6ST, IRAK1, IRAK2, IRAK4, IRF1, IRF5, IRF7, IRF8, IRF9, ITGAX, ITGB2, ITK,
JAK3, KHSRP, KLRK1, LAT, LAT2, LCP2, LGALS1, LGALS3, LIG4, LTA, MAP3K4, MAP3K8, MAP4K3, MAPK14, MAPKAPK2, MARCO, MARK2, MAVS, MBP, MEFV, MIR155, MMP1, MMP9, MST1R, MUC2,
MYD88, NFATC1, NFATC2, NFATC2IP, NFIL3, NFKBID, NLRC5, NLRP10, NLRP3, NLRX1, NME2, NOS2, NPY1R, ORAI1, PACSIN1, PDCD1LG2, PDLIM2, PECAM1, PELI1, PIGR, PIK3CG, PILRB, PLA2G4A, PLCG2, POU2AF1,
PPARG, PPP3CA, PRF1, PRKCQ, PRKD2, PTGER1, PTGER4, PTPN2, PYCARD, RAG2, RCAN1, RETNLB, RFTN1, RHBDD3, RIPK2, RNF128, RNF19B, RSAD2, SASH3, SH2D1A, SH2D1B, SH2D2A, SIT1, SKAP1, SLC15A4,
SOCS2, SPP1, SSTR4, STAT1, STAT4, STAT6, STK17B, STK4, STX11, TANK, TBK1, TBX21, TESPA1, TGFB1, THBS1, TICAM1, TICAM2, TIMD4, TIPE2, TIRAP, TLR9, TNF, TNFRSF13C, TNFRSF14, TNFRSF1B,
TNFRSF21, TNFRSF9, TNFSF10, TNFSF11, TNFSF12, TNFSF13, TNFSF14, TNFSF4, TRADD, TRIM27, TRPM2, TSC22D3, TSLP, TYK2, TYROBP, UNC93B1, USP18, USP25, VAV1, VIPR2, VTCN1, XCR1, ZBTB7B, ZC3H12A

Link: http://www.informatics.jax.org/searches/Phat.cgi?id=MP:0008555
